Gene set: HS611T HAEMATOPOIETIC AND LYMPHOID TISSUE
Species: Homo sapiens
Database: Enrichr library Cancer Cell Line Encyclopedia
Set type: genes highly expressed in a cancer cell line relative to other lines
Resource: https://portals.broadinstitute.org/ccle/home

Genes (247):
LY86, CHIA, HLA-DPB1, CYBB, LOC100506431, NFKBID, LOC100652980, SEMA4A, BCL2A1, VNN2, PTAFR, SLAMF6, BLNK, P2RY10, IL40, MAP2K6, LOC100130100, CLECL1, CD226, BFSP2, BANK1, TKTL2, SNX11, GSX2, EBI3,
ADPRH, ZNF831, NIBAN3, TLR7, GRHPR, EDRF1, GPR183, LOC100505746, LOC286177, HVCN1, FAM30A, FCRL2, FCRL4, IGHM, CD84, TNFSF11, GRAP, IGHV1-69, ADGRG5, CD52, CD83, SLAMF1, HCG26, ZNF707, LOC100506622,
CCDC141, SIGLEC10, ALOX5, STAG3, IL2RB, CCR6, S1PR2, LRRK1, TLR10, TNFRSF17, IL10, STAC3, CD72, LOC100130458, TNFSF8, DOK3, GNG8, HLA-DMB, ABI3, LOC100129597, LCK, SKAP1, CD180, SP140, CR1L,
CD86, NCOA1, CETP, IL16, HAAO, IRF8, ZFAT, CR2, ALOX5AP, KCNN3, CCR7, LOC100505622, KMO, PARP15, C1orf220, MARCHF8, TRAF1, IL19, TEX9, SIT1, ST7-OT4, CD27, PVRIG, LOC283663, SEPTIN1,
PNOC, GPR82, GNGT2, TNFRSF13C, NAALADL1, FKBP15, HLA-DOA, MS4A1, SLC2A5, GVINP1, GLYATL2, MCOLN2, TCL1A, HSF5, CLEC2D, LOC285286, NCKAP1L, LOC400958, MIR155HG, LINC00158, IGKV1D-8, FCER2, PLEK, ELL3, LTA,
KRT3, SPINK2, IL21R, FGR, CD80, DUSP2, CD79B, WDR91, LILRA4, NEIL1, CHRNA6, PPP1R16B, CPNE5, LOC100506459, ANKAR, EGR2, CD22, ERICH5, LOC100506457, NAPSB, LOC100506762, P2RX5, FCRL5, TESPA1, RUBCNL,
IL12B, RLN1, DNAJC5B, F13A1, CD37, GLT1D1, FCMR, SOCS1, PUS10, MPEG1, OPN1SW, TEC, FCRLA, LIMD2, ADGRF3, UGT2B17, CLEC4A, RLN2, TLR9, TNFSF14, TNF, TRDC, TRAC, CD79A, CCR10,
ZC3H12D, CXCR5, ZFP57, JAML, WDFY4, RASGRP3, ENTPD1, LINC00515, POU2F2, LOC100129716, CACNB4, TCL6, CHDH, HMCES, ARHGAP9, APOBEC3F, PTPRCAP, C1orf162, SLAMF7, PKHD1L1, AKAP5, FBXO10, CCL22, TFEB, PLD4,
TAGAP, MYO9A, LTB, HMHB1, BLK, ANGPTL6, SELL, CAMP, FGD2, LOC100507616, IKZF3, JCHAIN, DNAI3, KCNA3, TNFRSF13B, LOC100287598, IPCEF1, TBXT, LILRB1, SNX22, TASL, GMIP, IGKC, CR1, LMO2,
DNASE1L3, VPREB3, AICDA, HLA-DRB6, LAX1, STAP1, IGHD, DDX4, ASB2, FCRL3, NCR3, CD19, CCL4, CD38, SPATC1, LOC100506013, CNR2, OGG1, SPIB, FCGR2B, SAMD12, HLA-DOB
